high-density lipoprotein particle
Rattus norvegicus, Gene Ontology annotations

A lipoprotein particle with a high density (typically 1.063-1.21 g/ml) and a diameter of 5-10 nm that contains APOAs and may contain APOCs and APOE; found in blood and carries lipids from body tissues to the liver as part of the reverse cholesterol transport process.

Identifier: GO:0034364
Synonyms: HDL complex; HDL particle; high-density lipoprotein class complex
Parent terms: is a plasma lipoprotein particle
Child terms with annotated genes: discoidal high-density lipoprotein particle (3); spherical high-density lipoprotein particle (7)
Aspect: cellular component
Evidence codes: IBA biological aspect of ancestor; IDA direct assay; IEA electronic annotation; ISO sequence orthology

Genes annotated directly (11):
- Apoa1 (apolipoprotein A1): part of, IDA PMID:9211985; IBA; ISO
- Apoa4 (apolipoprotein A4): part of, IBA; IEA; ISO
- Apoa5 (apolipoprotein A5): part of, IBA; ISO
- Apob (apolipoprotein B): part of, IDA PMID:12091487
- Apoc1 (apolipoprotein C1): part of, IDA PMID:16282639; IBA; ISO
- Apoc4 (apolipoprotein C4): part of, IBA; ISO
- Apoe (apolipoprotein E): part of, IDA PMID:1906919; IDA PMID:9211985; IBA; ISO
- Apom (apolipoprotein M): part of, IBA; ISO
- Lcat (lecithin cholesterol acyltransferase): part of, IEA; ISO
- Pla2g7 (phospholipase A2 group VII): part of, IEA; ISO
- Pltp (phospholipid transfer protein): part of, IEA; ISO

Genes annotated directly: part of, ISO (4):
Apoa2 Pon1 Apoh App

Further genes annotated to more specific terms (3):
Apoc3, Clu, Apoc2
